guanylyltransferase activity
Sus scrofa, Gene Ontology annotations

Catalysis of the transfer of a guanylyl group to an acceptor.

Identifier: GO:0070568
Parent terms: is a nucleotidyltransferase activity
Child terms with annotated genes: mannose-1-phosphate guanylyltransferase (GTP) activity (1); RNA guanylyltransferase activity (2); protein guanylyltransferase activity (2); fucose-1-phosphate guanylyltransferase activity (1); GDP-D-glucose phosphorylase activity (1)
Aspect: molecular function
Evidence codes: IEA electronic annotation

Genes annotated directly (2):
- TENT4B (terminal nucleotidyltransferase 4B): enables, IEA
- TENT4A (terminal nucleotidyltransferase 4A): enables, IEA

Further genes annotated to more specific terms (7):
FPGT GDPGP1 GMPPB RNGTT RTCB THG1L TSLIG1
